# digestive tract development (GO:0048565)

Organism: Drosophila melanogaster
Source: FlyEnrichr library GO Biological Process 2018
Set type: genes annotated to a Gene Ontology biological process

Genes (50):
- abd-A (abdominal A)
- Abd-B (Abdominal B)
- Alk (Anaplastic lymphoma kinase)
- Antp (Antennapedia)
- bap (bagpipe)
- bsk (basket)
- byn (brachyenteron)
- cnn (centrosomin)
- cv-c (crossveinless c)
- dib (disembodied)
- drm (drumstick)
- dve (defective proventriculus)
- Egfr (Epidermal growth factor receptor)
- emc (extra macrochaetae)
- fkh (fork head)
- FoxK (Forkhead box K)
- GATAd (GATAd)
- GATAe (GATAe)
- Gp93 (Glycoprotein 93)
- grn (grain)
- Hakai (hakai)
- IA-2 (IA-2 protein tyrosine phosphatase)
- if (inflated)
- lab (labial)
- Lam (Lamin)
- LanB2 (Laminin B2)
- mew (multiple edematous wings)
- Myo31DF (Myosin 31DF)
- mys (myospheroid)
- opa (odd paired)
- pim (pimples)
- pnr (pannier)
- puc (puckered)
- Rac1 (Rac1)
- sad (shadow)
- scb (scab)
- Scr (Sex combs reduced)
- scw (screw)
- shd (shade)
- shg (shotgun)
- shn (schnurri)
- sli (slit)
- spo (spook)
- srp (serpent)
- thr (three rows)
- tin (tinman)
- tsh (teashirt)
- Ubx (Ultrabithorax)
- vn (vein)
- wb (wing blister)
